Organism: Homo sapiens
Source: ChEA3, GTEx co-expression library
Content: the 300 genes whose expression follows the factor's most closely across GTEx samples

Co-expressed genes (300):
FSD1, SYT3, APBA2, GRIN1, UNC5A, PRRT1, PDZD4, SYN1, SCAMP5, CDK5R1, KIF3C, RAB3A, NOS1AP, RUNDC3A, BRINP1, TTBK1, TMEM59L, GPR162, CACNG7, DPF1, BRSK1, SULT4A1, FAM171A2, PGBD5, FAIM2,
DNM1, CEND1, BSN, CELF4, SEPTIN3, ACTL6B, DLG4, SV2A, RGS7, GDAP1L1, MAPK8IP2, JPH3, ATP2B3, SYP, LINC02389, STMN3, MAPT, REEP2, GDI1, SNPH, MAP1A, ADD2, CASKIN1, IQSEC2, KCNQ2,
NAP1L2, GNG3, LMTK3, AAK1, TMEM240, PANX2, PACSIN1, FBXO41, SVOP, DLGAP1, CDH10, NYAP1, CELF5, KCNJ9, GABBR2, ADGRB2, RIPPLY2, JPH4, SLC17A7, GRIA2, RTN1, B4GALNT1, LRRTM2, MYT1L, KIF1A,
CHRNB2, RPH3A, CPNE6, OPCML, SNAP91, SNCB, GPRIN1, BEND6, TAGLN3, FBXO44, SLC35F3, SLC12A5, CLIP3, CALM1, AP3B2, MIR124-2HG, AGAP3, PHYHIP, RNFT2, KIAA1549L, PRKAR1B, KCNA2, ATCAY, STX1B, ZDHHC22,
AGAP2, SPTBN4, CA11, FBLL1, SCN2B, RHBDL1, APC2, PABPC1L2A, LRRC4B, CDK5, MAP3K10, KIAA0319, RALYL, CNKSR2, RAB6B, PPP1R9B, MAGEE1, CLSTN1, SV2B, ABHD8, HTR5A, LINGO1, RTN3, RNF208, ARHGDIG,
DLGAP3, NAPB, KCNH3, CLEC2L, KIAA0513, PRKCZ, CPT1C, VAMP2, CPLX1, ATP2B2, UNC13A, LINC01963, B4GALNT4, ATP6V1G2, TTC9B, ATP6V0E2, TSPYL4, MYO5A, PRRT3, SEMA6B, SNX32, KLC1, SYNGR1, TRIM46, PIANP,
STX1A, RAB15, FAM234B, CAMK2B, NSF, KCNIP4, BTBD8, EIF4E1B, KNDC1, MAP7D2, APBA1, GLRB, PABPC1L2B, ADGRB3, SLC4A10, SYNJ1, NELL2, IGSF21, SLC25A22, RAB39B, GPRASP3, OLFM1, ATP6V0A1, GABRG2, ADCY1,
LZTS3, HECW1, CACNG8, SEZ6L, CAMKK1, OLFM3, SAMD14, GOLGA7B, SYT1, LHFPL4, LRRC4, GRIA3, SLC6A17, CCDC184, SYNGR3, SMIM13, CALM3, CACNA1B, CDIP1, SNTG1, GABRB2, HPCAL4, FAM241B, GRIN2A, SNAP25-AS1,
FRRS1L, RIMKLA, KBTBD11, MAST1, GABRB3, IQSEC3, SRGAP3, SH3GL2, ARHGAP44, CORO2B, MLLT11, ADGRL1, KIF5C, ADGRA1, ERC2, KRT222, CADM2, DGKZ, CSMD1, PURG, CRMP1, CLVS1, PRR36, PPP3R1, SYN2,
APBB1, PRKCG, DNAJC5, GABRA1, AMPH, LRFN2, CEP15, GDPD1, CPLX2, ARK2C, CYFIP2, CTXN2, CIT, ATP1A3, PAK5, VSTM2B, SCN1A, NAT14, KCNAB2, LINC00641, ASIC2, CAMK2A, MGAT3, CDK5R2, CACNA1I,
FRMPD4, KCNK4, NDRG3, NDRG4, HSD11B1L, STXBP1, MAPK9, ANK2, TMEM151B, C1orf216, SNAP25, LGI1, SIRPA, RASGEF1A, GRIA1, CHN1, TSPAN7, GPM6A, CACNG3, ASPNAT, CRTC1, DPP6, ELFN2, HTR5A-AS1, ZNF804A,
CNNM1, GNAO1, SYT13, FAM131B, DAGLA, ASTN1, BEGAIN, ELAVL3, CAMTA1, DLG2, GDAP1, DEAF1, CSMD2, TPPP, SCN8A, ACSL6, SEPTIN5, PPFIA2, C11orf87, NMNAT2, CGREF1, KLC2, FKBP1B, ENTREP2, RASGRF1

Transcription factor: FOXD4L3 (forkhead box D4 like 3)
